Organism: Rattus norvegicus
Source: PTMsigDB
Category: kinase substrate sites curated by PhosphoSitePlus

Substrates and sites (12):
- Add2 (adducin 2): S598; S692
- Creb1 (cAMP responsive element binding protein 1): S129
- Ctnnb1 (catenin beta 1): S45; S33; S37; T41
- Dlg4 (discs large MAGUK scaffold protein 4): T19
- Dpysl2 (dihydropyrimidinase-like 2): T514; S518
- Eif2b5 (eukaryotic translation initiation factor 2B subunit epsilon): S535
- Gphn (gephyrin): S283
- P16884: S493
- Pxn (paxillin): S126
- Q9ESI7: S332
- Rcan1 (regulator of calcineurin 1): S108
- Sik1 (salt-inducible kinase 1): T182; S186

Kinase: GSK3B/Gsk3b
